# WAIST CIRCUMFERENCE ADJUSTED FOR BODY MASS INDEX

Organism: Homo sapiens
Source: Enrichr library GWAS Catalog 2025
Set type: genes mapped to variants associated with a trait
Resource: https://www.ebi.ac.uk/gwas

Genes (703):
AAGAB, AAR2, ABCA1, ABCB5, ABCB9, ABHD5, ACAN, ACOT7, ACOXL, ACTR3, ACVR1, ACVR1C, ACY3, ADAM28, ADAMTS10, ADAMTS17, ADAMTS2, ADAMTS3, ADAMTS5, ADAMTS6, ADAMTS9, ADAMTSL3, ADAP2, ADCY3, ADCY5,
ADGRG6, ADI1, AFF4, AFG2A, AHNAK, AKAP13, AKR1C1, ALG9, ALKBH5, ALPG, AMZ1, ANAPC10, ANAPC13, ANAPC4, ANKRD11, ANKS1A, ANKS3, ANO6, AP3B2, AP3D1, ARAP1, ARFGEF2, ARL15, ARL3, ASAP1,
ATAD5, ATF6B, ATP13A2, ATP1B2, ATP6V0A2, ATP7B, ATPAF2, ATXN1, ATXN3, AXDND1, AZIN1, B3GNT8, B4GALNT3, BBX, BCAS3, BCKDHB, BCL2, BCL2L11, BCL7A, BFSP1, BLK, BLTP3A, BMP2, BMP6, BMPR1A,
BNC2, BPTF, BSN, BTG4, BTN3A2, BTN3A3, BTNL2, C2, CABLES1, CACNA2D2, CAND2, CASTOR1, CATSPERE, CCDC3, CCDC62, CCDC71, CCDC91, CCDC92, CCN1, CCNJL, CD19, CDC14B, CDC25A, CDC42BPA, CDC42BPB,
CDC42EP3, CDK10, CDK6, CEBPA, CELSR3, CENPO, CEP295, CEP63, CFAP65, CFL1, CHAC1, CHN2, CHRNB1, CHST11, CIAO3, CLCNKA, CLDN23, CLIP1, CLOCK, CLVS1, CMIP, CMSS1, CNPPD1, CNPY2, CNTLN,
COBLL1, COL15A1, COL24A1, COL6A1, COL6A2, COL8A1, COLGALT2, COPG2, COQ8A, CPA1, CPA5, CPEB4, CPED1, CPQ, CRADD, CREB3L2, CRIM1, CRISPLD1, CRISPLD2, CRLF3, CROCC, CSMD1, CST6, CTSB, CTU2,
CXCL13, CYP19A1, CYTL1, DAG1, DBNDD1, DCST2, DDAH1, DEF6, DEFB134, DEFB135, DEFB136, DGKB, DGLUCY, DIS3L2, DKK3, DLG1, DMKN, DNAH10, DNAH17, DNM3, DNMT3A, DOCK3, DPEP1, DRC3, DRG2,
DTNB, E2F1, EBF1, ECHDC1, EDEM2, EDEM3, EFCAB12, EFEMP1, EFR3B, EHBP1L1, EIF2B1, EIF3H, ELOVL4, EMCN, EMILIN2, EML3, EML6, EPB41L1, EPHA7, EPHB1, EPO, ERI1, ERLIN1, ERRFI1, ESR1,
EYA2, EZH2, FAM13A, FAM167A, FAM53B, FBLN5, FBN1, FBN2, FBXL16, FBXW11, FDFT1, FER, FEZ2, FFAR4, FGF1, FGFR4, FHOD1, FIGN, FILIP1, FKBP5, FLNB, FLRT1, FNDC3B, GAK, GALNT17,
GANAB, GATA4, GDF5, GH2, GIP, GLCCI1, GLI2, GLT8D1, GMDS, GNA12, GNAS, GOLGA6L4, GORAB, GPC5, GPHN, GPR137B, GPR19, GPX6, GRB10, GRB14, GRB2, GRIK2, GRK5, GSE1, GSTP1,
H1-6, H2AC8, H2BC5, H2BC9, H3C8, HABP4, HACE1, HAGHL, HAPLN3, HCAR1, HCAR3, HDAC11, HDAC7, HERC1, HHIP, HIP1R, HLA-A, HLA-B, HLA-DQA1, HLA-DQB1, HLA-DRA, HLA-DRB1, HLX, HMGA1, HMGA2,
HNF4G, HOXA11, HOXA3, HOXA6, HOXA9, HOXC12, HOXC13, HOXC4, HOXC5, HOXC6, HOXC9, HSPA12A, HSPA4, ID4, IGF1R, IGF2BP2, IGFBP3, IHH, IL12RB1, IL20RB, ILRUN, INO80D, INSR, IP6K2, IQCH,
IRS1, ITGB6, ITGB8, ITIH1, ITIH3, ITIH4, ITPR2, JAZF1, JHY, JMJD4, JUND, KAT5, KCNN3, KCNQ1, KCTD19, KDM2A, KDM5A, KIAA0408, KIF1B, KIF27, KIF9, KIFAP3, KLF14, KLHL29, KNTC1,
KPNA7, KY, KYAT3, LAMA4, LAMB1, LAMB2, LCORL, LEKR1, LIN28B, LMAN2, LMF1, LOX, LOXL1, LRRC36, LRRC43, LRRN1, LTBP1, LTBP2, LY75, LY75-CD302, LYPLAL1, MACROD1, MACROD2, MAFF, MAP3K1,
MAP3K11, MAP3K3, MAPK14, MAPKBP1, MAPT, MARCHF1, MAST3, MATN3, MCC, MEF2C, MEF2D, METRN, METTL1, MFAP2, MFHAS1, MGA, MICB, MIER2, MLXIPL, MMP16, MMS19, MNS1, MOG, MON1A, MPHOSPH9,
MPV17L2, MRAS, MROH1, MROH9, MRPS18B, MRPS33, MSC, MSRA, MTCL3, MTMR11, MTMR2, MTMR9, MUC22, MVP, MXD3, MYEOV, MYO15A, MYO18A, MYO1F, MYO3A, MYO6, MYT1, NCKIPSD, NCOA1, NCR3,
NDUFS4, NDUFV2, NEK4, NEXMIF, NFATC1, NFATC4, NFE2L3, NHEJ1, NISCH, NKX2-6, NLGN2, NLRP3, NMRAL1, NOG, NOTCH4, NPAS4, NPPC, NPR3, NSD1, NSMCE2, NT5DC2, NUCB2, NUDT3, NXN, NXPE2,
NYNRIN, OGFOD2, OGFR, OPRL1, OR5V1, OTUD7B, PACS1, PACSIN1, PADI2, PBRM1, PBX1, PC, PCBP3, PCGF5, PCSK5, PDCD6, PDE3A, PDE4C, PDE5A, PDE8A, PDIA4, PDLIM5, PEPD, PGP, PHF20,
PHF21A, PHGR1, PHTF2, PIEZO1, PIGC, PIK3R1, PINX1, PITPNM2, PKD1, PKN2, PLA2G15, PLAC1, PLCL1, PLEKHG4, PLXND1, PNPLA2, PNPT1, POC1A, POM121L2, PPARD, PPARG, PPL, PPP2R3A, PPP2R5A, PRAG1,
PRELID1, PRKCD, PRKG2, PRR5L, PRRX1, PRSS16, PRSS38, PRSS55, PSPC1, PTCH1, PTPRG, PUM3, PXYLP1, QRICH1, QSOX2, RAB18, RAB24, RABEP2, RAF1, RANBP10, RAPGEF3, RAPSN, RASA2, RASGEF1B, RB1CC1,
RBBP8, RBMS1, RBPJ, RETREG2, RFLNA, RFT1, RFX7, RHOD, RILPL1, RILPL2, RIOK3, RNF135, RORA, RP1L1, RPAP1, RPLP0, RPS10-NUDT3, RPS6KA5, RPS6KB2, RRAD, RSPO3, RXFP1, RXFP4, RXRG, RYBP,
SAMD4A, SBNO1, SCG5, SCGN, SCUBE1, SCUBE3, SDHB, SDHD, SEMA3B, SEMA3G, SERPINA1, SERPINH1, SF3B1, SF3B4, SFXN4, SH3GL3, SH3PXD2A, SH3YL1, SHBG, SHISA5, SHLD1, SHMT1, SIK2, SIPA1, SLC17A2,
SLC22A4, SLC23A3, SLC28A1, SLC35F5, SLC38A11, SLC38A9, SLC39A8, SLC43A2, SLC44A4, SLC8A1, SLC9A5, SMAD3, SMIM20, SMOC2, SMOX, SMTN, SNAP47, SNX10, SNX32, SOCS5, SOX7, SPAG17, SPSB1, SPTBN5, SREBF1,
SRFBP1, SRPK2, SSH3, SSPN, ST8SIA4, STAB1, STAG1, STARD10, STAT5B, STAU1, STAU2, STC1, STIMATE, STIMATE-MUSTN1, STIP1, STK35, STON1, STON1-GTF2A1L, STX7, SUFU, SUMF1, SUPT3H, SYN2, SYT12, TAF11,
TAOK1, TAP2, TASOR, TBX10, TBX15, TBX18, TBX2, TBX4, TCF7L2, TENT5A, TET2, TEX9, TFPI, TGFB2, THADA, TKT, TLE3, TLR9, TMCC1, TMED7, TMEM165, TMEM175, TMEM176A, TMEM184B, TMEM219,
TMEM38B, TNFAIP8, TNFSF12, TNFSF12-TNFSF13, TNKS, TNXB, TRAP1, TRIB1, TRIM13, TRIM41, TRIM8, TRIP11, TRPM3, TSBP1, TSEN15, TSEN2, TSHZ2, TSNAXIP1, TTLL4, TUT1, UBA7, UBP1, UIMC1, UMAD1, UNC93B1,
USP3, USP37, USP47, USP53, VEGFA, VEGFB, VEPH1, VGLL2, VMP1, VPS37B, VPS53, VRK2, WARS2, WBP1L, WDPCP, WDR35, WDR81, WDR82, WDR97, WNT2B, WNT3, WSCD2, XKR6, XKR9, ZAN,
ZBTB38, ZBTB4, ZC3H11B, ZCCHC2, ZCCHC8, ZDHHC11, ZDHHC11B, ZFAT, ZMIZ1, ZMYM4, ZNF23, ZNF276, ZNF322, ZNF354C, ZNF366, ZNF367, ZNF385A, ZNF423, ZNF462, ZNF536, ZNF568, ZNF664, ZNF678, ZNF799, ZNRF3,
ZRANB3, ZSCAN2, ZSWIM2
